Organism: Sus scrofa
Source: Gene Ontology annotations
Aspect: cellular component
Evidence codes: IBA biological aspect of ancestor; IEA electronic annotation; ISS sequence or structural similarity

Genes annotated directly (8):
- LASP1 (LIM and SH3 protein 1): located in, ISS
- SHROOM2 (shroom family member 2): colocalizes with, IEA | is active in, IBA
- SPTBN1 (spectrin beta, non-erythrocytic 1): is active in, IBA | located in, IEA
- SHROOM4 (shroom family member 4): colocalizes with, IEA | is active in, IBA
- SPTAN1 (spectrin alpha, non-erythrocytic 1): is active in, IBA | located in, IEA
- DSTN (destrin, actin depolymerizing factor): located in, ISS
- PPP1R9B (protein phosphatase 1 regulatory subunit 9B): is active in, IBA | located in, IEA
- SLC2A1 (solute carrier family 2 member 1): located in, ISS; IEA

Genes annotated directly: is active in, IBA (20):
- A0A8W4FE76
- ACTN2 (actinin alpha 2)
- ACTN3 (actinin alpha 3)
- COTL1 (coactosin like F-actin binding protein 1)
- CTTN (cortactin)
- DBNL (drebrin like)
- GMFB (glia maturation factor beta)
- HCLS1 (hematopoietic cell-specific Lyn substrate 1)
- HIP1 (huntingtin interacting protein 1)
- HIP1R (huntingtin interacting protein 1 related)
- LLGL2 (LLGL scribble cell polarity complex component 2)
- MYRIP (myosin VIIA and Rab interacting protein)
- RSL1D1 (ribosomal L1 domain containing 1)
- SAMD14 (sterile alpha motif domain containing 14)
- SHROOM1 (shroom family member 1)
- SPTA1 (spectrin alpha, erythrocytic 1)
- SPTB (spectrin beta, erythrocytic)
- SPTBN2 (spectrin beta, non-erythrocytic 2)
- SPTBN4 (spectrin beta, non-erythrocytic 4)
- SPTBN5 (spectrin beta, non-erythrocytic 5)

Genes annotated directly: located in, IEA (11):
CAP1 CORO1A DLC1 EEF1A1 IQGAP1 LANCL2 MED28 MYO1A NF2 PJVK PLEKHH2

Genes annotated directly: colocalizes with, IEA (7):
CDH1, CDH2, FLOT2, MISP, FLOT1, RAPGEF3, MYZAP

Further genes annotated to more specific terms (11):
KRT19 FCHSD1 CIB2 RTKN VCL SNX9 MYH9 MYH2 KNCN TMC2 PLS1

GO term: cortical actin cytoskeleton
The portion of the actin cytoskeleton, comprising filamentous actin and associated proteins, that lies just beneath the plasma membrane.
Identifier: GO:0030864
Parent terms: is a cortical cytoskeleton; part of actin cytoskeleton
Child terms with annotated genes: actomyosin contractile ring (3); spectrin (5); cuticular plate (8); terminal web (3)
